Organism: Mus musculus
Source: miEAA, GO Annotations indirect mature

microRNAs (1):
mmu-miR-149-5p

microRNA set: SUMO conjugating enzyme activity (GO:0061656)
